LPS141
Homo sapiens, Harmonizome dataset DepMap CRISPR Gene Dependency

Dedifferentiated Liposarcoma cell line (Cancer Dependency Map)

Link: https://depmap.org/portal/cell_line/ACH-001799
Set type: cell line
Association: gene-cell line associations by sensitivity of cell line to gene knockdown
Measurement: relative cell proliferation

Genes (434):
SYT13, PPM1A, UBR3, CPNE8, PPP1R15A, TRIP11, CNIH1, ISG15, TOMM40L, PCDH1, NOTCH2, SEC23A, CCL26, ASRGL1, ZNF561, KLHL33, P4HA2, ZNFX1, CCDC97, IQCF2, CD200, CA8, ASXL1, DEPP1, PLEKHH1,
COBLL1, MAGEB10, REG3G, CD1A, B3GALT4, P4HB, ZNF558, XIAP, SEC24D, PRR4, BAG6, TMEM163, PNRC2, ARR3, ASB12, MAP4, SLC19A2, APAF1, FHDC1, TTC29, WDR62, FUNDC1, FOXE1, MACO1, ANK2,
INO80C, CNPPD1, SLC6A8, TRAPPC12, CDK18, SULT1C4, KCNK18, CFAP61, BARX1, CLDN15, CASP7, OR8H2, MBD3L1, IDE, EDEM3, RNF212B, SELE, PROS1, CNGA3, STYXL2, RAP1GAP2, PLA2G1B, PHLDA1, MIA3, BPI,
OR14I1, GNL1, DIS3L2, REV1, TOR3A, NMUR2, MORC2, YTHDC2, DAZAP1, MUSK, STAU2, AP1G2, NID2, RNF34, C1QC, DEPDC5, CNNM4, ARL6IP6, DIP2B, NABP1, HSPB1, PAPOLG, SURF4, SDR16C5, OR9I1,
ALKBH2, LRRC17, SIRT6, CHRM4, MPP1, PCDH8, FAM163A, BHLHA15, CSNK1A1L, POSTN, KCTD7, RREB1, RCE1, CLPTM1, RAB18, SEC16B, TIPE1, P2RX3, TM2D1, FREM2, PRRC1, LMNB1, OR4A5, ERN2, PRG4,
NLRP7, DIPK1C, MAP3K19, DDIT3, GMEB1, ARK2C, BHLHA9, METTL13, TIFA, TRARG1, SP5, TMEM127, HSD3B2, ECH1, SAR1A, UCP2, OR4K5, SAPCD2, PYGB, MTARC1, TSPYL2, RSPH1, DCP2, IRAK1, CX3CR1,
SAFB2, C6orf15, CFAP251, TBX3, RASA4B, C1QTNF4, DIABLO, S1PR5, B4GALT5, DERL1, PARP9, UBP1, PAX1, CYB561D2, TRIM68, CFP, USP11, CDH11, ASTL, CMTM5, PKD2L2, OR4D10, TMEM263, TRABD, PLTP,
TBC1D4, RIMS4, ABITRAM, MAPK8IP1, UCK2, HAPLN1, RPH3A, GLYAT, PLOD2, TMEM147, C1orf105, SOST, DNTT, KSR1, TMED9, PTGES3, CHIC2, CAPRIN1, RAB1A, TNNT2, OR5T2, C1orf226, SOSTDC1, CCR1, KLHDC4,
CDCA3, FCHO2, EDC4, AUP1, DGAT2L6, DNAJC21, TMEM182, COL12A1, TMEM276, WSCD1, THUMPD3, KBTBD12, CD36, TLK1, GLT8D2, AGL, OR4C11, ACSM1, CIDEB, TMEM217, PEX1, ZNF699, ZFYVE1, TTLL9, SP4,
MARCHF8, ZBTB14, ZBTB43, HIP1, CD209, KHDC4, ZNF341, IQGAP2, MC5R, EIF4ENIF1, OR2J2, ARAP3, ZNF646, PPP2R2A, SASH1, SCN1B, KLF15, EPHX4, GJC3, ABHD1, SERINC1, NSUN5, SLC9C1, PILRA, JUN,
KIF12, FANCE, IL22, CSDE1, SCAND1, ATP13A3, SEC24A, ROPN1B, PPHLN1, ACOXL, TNN, FHOD1, NRAS, OR5K3, GYS1, NFIC, CFAP100, DGKA, CALCR, OR5B21, RORB, TMX1, IER2, ZNF146, PCP2,
USP18, APBB1IP, PEBP4, AIF1, ZFR, ATF3, SNX29, GHR, HABP2, KCTD18, LGSN, KMT2E, CHST8, SNX30, ARSD, HSD3B7, RCCD1, FEZ1, TYSND1, TCF15, FAM8A1, DTD2, ZZZ3, JAM3, LHFPL7,
PLBD1, ELAPOR1, GRXCR1, SLC25A38, HSD11B2, SYNDIG1, CISD1, ZC3H12B, EPC1, PRAMEF14, SENP7, SGTB, TBC1D26, PLN, H3-4, OR4S2, SPINK7, GAPDHS, CCR7, THEMIS, RBM18, TAFA2, TNFAIP1, PRTFDC1, CHD3,
SMTNL2, YIPF7, PLIN5, UBE2G2, ZNF184, CRB1, EDA2R, TOX2, EPO, FUT3, SPOCK2, CALN1, ERMN, PIP5KL1, ADAMTS6, DDX43, KDSR, CEBPA, IL1A, HRH4, SCUBE1, SRRM2, INTS13, PCDHA5, HMGN3,
TRIM35, LRCH1, THAP6, SWT1, ZNF77, IFNL2, FRG2C, PHF14, MYLK, TMEM98, TDRD12, KLRC3, CD300A, KCNK15, MARF1, RERGL, PPP3CA, SMIM11, CLC, CCNB1IP1, NPRL2, ME3, MAP1B, SESN1, CDH22,
IKBKE, ZFP91, RD3, PON3, LONRF2, GUSB, PCDH17, ORMDL3, PLA2G2A, MSANTD3, VSIG10, FAHD2A, MAP7D2, ERP29, ACVR1C, NEURL2, SPG7, LRRC10B, CHCHD5, CTRL, CLEC1B, TSPAN7, PRKCB, ATF7IP, TRPC4,
DEFB118, ITM2B, LRRC18, IQCF3, MAP2K7, HSD3B1, IP6K2, ATP2A3, SMS, AJUBA, TESMIN, XPO6, ASB14, KRTAP4-5, HEATR3, F2, VKORC1L1, IGFBP5, SLC28A1, SLC35G2, HLA-DMA, ZNF789, AKNA, CD70, IGSF5,
CTAGE1, OR52A5, ABCB11, CGA, JKAMP, OR13A1, DRD3, DDX19A, EHBP1L1
